Cell type: CD4+ memory T-cells
Species: Homo sapiens
Database: xCell

Signature 1 from FANTOM (200):
TSN, DOHH, CDV3, PSMF1, ICOS, TPT1, MRPL44, THOP1, SMU1, OSGEP, RANBP1, CBX3, SMC5, PRPF19, THOC7, BTF3, SP3, FXR1, RPS3, HINT1, U2AF2, TRA2A, EIF4G2, ATF1, GALR2,
DNAJB1, THAP11, PABPC4, EID1, SUB1, GRPEL1, TBL3, ZDHHC6, RPL5, ANP32B, CEP57, MRPS18B, C11orf58, HNRNPA0, ADSL, ATG5, NUP42, UBIAD1, COPS5, UBE2N, UQCRC2, MMADHC, PPIH, PTGES3, CDC40,
COX7C, NAE1, UXT, DAP3, METTL5, GATAD2A, PKP4, SKIC3, AMBRA1, FNTA, RPS6, ITK, ANXA7, GABPA, MRPL11, SURF2, SMAD2, SOD1, ACTL6A, RGS1, CMPK1, CD2, PPP1CC, MAGOH, CDKN2AIP,
CLPX, HDAC1, CD6, TRMT112, PPP2R5D, SUCLG1, PREPL, RWDD1, ETAA1, DDX50, SLAMF1, DENR, SH2D1A, RPL36, RLIG1, ACD, INTS8, ISCA1, PTPN11, CNBP, STK16, BCAS2, AKT2, ATXN10, AAMP,
RAD21, LDHB, FCF1, RPL13A, RRP1B, KIF22, CBLL1, DAD1, EIF3E, CCR4, AHCTF1, ATP5IF1, DDX3X, RPL13, MRPS34, GLUD1, CSNK2A2, RPL4, CTLA4, NDUFS5, POLD2, DPM1, UBE2D2, CDK9, GLOD4,
DR1, ERH, BAG3, FUBP3, DBF4, MAEA, UNC45A, USP39, IMP3, TPP2, PRPF18, KTN1, MRPS27, PPA2, CD5, PPID, PLP2, CTBP1, CSNK1A1, JAK3, UBE2D3, EIF3L, CETN3, HMOX2, RUVBL1,
HNRNPU, HNRNPH3, WDR46, DNAJA2, CPSF6, EIF3M, EIPR1, RPS19, METAP1, PDCD10, ZC3H15, RBM3, GPR132, SRP9, SERP1, CD2AP, MRPL20, ARL2, ZZZ3, PCNP, CD28, SAFB2, UBQLN2, API5, PCID2,
PFDN6, KBTBD4, LIN7C, CCNC, RPL8, SPAG16, BUB3, PPP6C, NUCLEOLIN, COPS4, PAPOLA, EXOC2, MATR3, RPF1, ESD, PPP1CB, ARPC4, NKRF, RSL24D1, PFN1, RANBP9, SSNA1, GPR183, EIF2B5, HMGN4

Signature 2 from FANTOM (11):
CD28 CD2AP CD6 DNAJA2 EIF3E GPR183 ICOS ITK PKP4 PREPL PTGES3

Signature 3 from FANTOM (139):
GPR132, DR1, CD6, ITK, NAE1, SKIC3, UBE2D2, ESD, SRP9, COX7C, SUB1, PRPF19, PREPL, CBLL1, EIF3L, TINF2, FUBP3, PKP4, THOC7, CDV3, THRAP3, METAP1, DAP3, CD5, ICOS,
PPP1CB, HINT1, ANXA7, RSL24D1, THAP11, DAD1, SLC25A6, CSNK2A2, ZDHHC6, BAG3, HNRNPH3, TSN, CEP57, BTF3, SSNA1, RPF1, RLIG1, PCID2, PCNP, IMP3, HMGN4, SH2D1A, SP3, SMAD2, PLP2,
RPL8, HNRNPA0, ADSL, KTN1, RPL5, PPP2R5D, GLOD4, UBQLN2, RUVBL1, UBIAD1, ISCA1, RRP1B, EEF2, LDHB, RBM34, PRPF18, PFN1, HDAC1, PABPC4, PAPOLA, RPS6, NKRF, RWDD1, RPL36, DDX50,
C11orf58, EXOC2, BCAS2, CCR4, ATF1, RNF6, BUB3, USP39, GPR183, EIF3E, RBM3, SLC25A38, PPP1CC, CD28, RPS3, DDX3X, MATR3, ZZZ3, TRA2A, EIF3M, FNTA, RPL13A, PTGES3, NDUFS5, KIF22,
KARS1, DENR, PPP6C, CNBP, DNAJA2, SMC5, DNAJB1, ATG5, GATAD2A, FXR1, ETAA1, CD2AP, CTBP1, WDR46, AMBRA1, SLAMF1, CDC40, GLUD1, ANP32B, SERP1, FARS2, ARPC4, CMPK1, SOD1, EIF4G2,
MRPL11, UNC45A, TRMT112, UXT, CBX3, PSMF1, RPS19, EID1, UBE2D3, MRPS34, CDKN2AIP, RAD21, SURF2, FCF1

Signature 1 from IRIS (13):
- CD3G (CD3 gamma subunit of T-cell receptor complex)
- ARHGAP15 (Rho GTPase activating protein 15)
- TRAT1 (T cell receptor associated transmembrane adaptor 1)
- DLEC1 (DLEC1 cilia and flagella associated protein)
- CXCR6 (C-X-C motif chemokine receptor 6)
- PDCD10 (programmed cell death 10)
- CTLA4 (cytotoxic T-lymphocyte associated protein 4)
- CD28 (CD28 molecule)
- RBL2 (RB transcriptional corepressor like 2)
- LIMS1 (LIM zinc finger domain containing 1)
- CD40LG (CD40 ligand)
- GPR15 (G protein-coupled receptor 15)
- CCR4 (C-C motif chemokine receptor 4)

Signature 2 from IRIS (15):
ARHGAP15, CCR4, CD226, CD28, CD40LG, CTLA4, GPR15, GPR171, GZMA, GZMK, HMGB2, PDCD1, RBL2, TRAT1, UBASH3A

Signature 3 from IRIS (21):
- ADSL (adenylosuccinate lyase)
- ARHGAP15 (Rho GTPase activating protein 15)
- AURKAIP1 (aurora kinase A interacting protein 1)
- CCR4 (C-C motif chemokine receptor 4)
- CD28 (CD28 molecule)
- CD40LG (CD40 ligand)
- CD96 (CD96 molecule)
- CTLA4 (cytotoxic T-lymphocyte associated protein 4)
- DLEC1 (DLEC1 cilia and flagella associated protein)
- GZMA (granzyme A)
- GZMK (granzyme K)
- HMGB2 (high mobility group box 2)
- HMGN4 (high mobility group nucleosomal binding domain 4)
- ICOS (inducible T cell costimulator)
- LIMS1 (LIM zinc finger domain containing 1)
- MEN1 (menin 1)
- PTPN4 (protein tyrosine phosphatase non-receptor type 4)
- RNF34 (ring finger protein 34)
- SEC23IP (SEC23 interacting protein)
- TRAT1 (T cell receptor associated transmembrane adaptor 1)
- ZNF236 (zinc finger protein 236)
